# Asterric acid TTD 00002177

Organism: Homo sapiens
Source: Enrichr library DSigDB
Set type: genes related to a drug: targets, kinase assay hits, perturbation signatures and literature links
Resource: http://tanlab.ucdenver.edu/DSigDB/DSigDBv1.0/

Genes (38):
PLA2G7, MBD2, CASP6, ABL1, UBE2I, GSTO1, POLK, PABPC1, GLS, RIN1, BLM, FEN1, UHRF1, PSIP1, MDM2, WRN, IDH1, NR5A1, GLP1R, COPS5, NCOA3, POLH, TDP1, POLB, MDM4,
MCL1, EDNRA, UBA2, NCOA1, EIF4H, SAE1, CTDSP1, POLI, BAZ2B, RECQL, KDM4A, NR5A2, SUMO1
